Gene list: 5-Nucleotidase syndrome
Species: Homo sapiens
Database: Enrichr library Rare Diseases AutoRIF Gene Lists
Set type: genes associated with a disease
Resource: https://amp.pharm.mssm.edu/geneshot/

Genes (65):
- SOX2 (SRY-box transcription factor 2)
- SIRPA (signal regulatory protein alpha)
- CXCL5 (C-X-C motif chemokine ligand 5)
- SCD (stearoyl-CoA desaturase)
- ADO (2-aminoethanethiol dioxygenase)
- F2 (coagulation factor II, thrombin)
- COL1A1 (collagen type I alpha 1 chain)
- ARC (activity regulated cytoskeleton associated protein)
- PTMS (parathymosin)
- SLC2A4 (solute carrier family 2 member 4)
- CD9 (CD9 molecule)
- CASP3 (caspase 3)
- SRI (sorcin)
- HPRT1 (hypoxanthine phosphoribosyltransferase 1)
- POU5F1 (POU class 5 homeobox 1)
- CXCL1 (C-X-C motif chemokine ligand 1)
- ACE (angiotensin I converting enzyme)
- NT5E (5'-nucleotidase ecto)
- CMBL (carboxymethylenebutenolidase homolog)
- CD55 (CD55 molecule (Cromer blood group))
- CD14 (CD14 molecule)
- NMS (neuromedin S)
- GPIHBP1 (glycosylphosphatidylinositol anchored high density lipoprotein binding protein 1)
- CXCL12 (C-X-C motif chemokine ligand 12)
- SNAI1 (snail family transcriptional repressor 1)
- CXCL2 (C-X-C motif chemokine ligand 2)
- ALCAM (activated leukocyte cell adhesion molecule)
- GPI (glucose-6-phosphate isomerase)
- NT5C1A (5'-nucleotidase, cytosolic IA)
- TP53 (tumor protein p53)
- TET1 (tet methylcytosine dioxygenase 1)
- APP (amyloid beta precursor protein)
- ADORA1 (adenosine A1 receptor)
- CD34 (CD34 molecule)
- NOTCH1 (notch receptor 1)
- MANEA (mannosidase endo-alpha)
- KY (kyphoscoliosis peptidase)
- TCF3 (transcription factor 3)
- KLF4 (KLF transcription factor 4)
- PNP (purine nucleoside phosphorylase)
- SPP1 (secreted phosphoprotein 1)
- G6PD (glucose-6-phosphate dehydrogenase)
- HP (haptoglobin)
- FLT1 (fms related receptor tyrosine kinase 1)
- CD4 (CD4 molecule)
- NT5C2 (5'-nucleotidase, cytosolic II)
- ABCC6 (ATP binding cassette subfamily C member 6)
- SMS (spermine synthase)
- IL6 (interleukin 6)
- ADA (adenosine deaminase)
- CCL2 (C-C motif chemokine ligand 2)
- CA2 (carbonic anhydrase 2)
- SACS (sacsin molecular chaperone)
- NT5C (5', 3'-nucleotidase, cytosolic)
- HIF1A (hypoxia inducible factor 1 subunit alpha)
- DDC (dopa decarboxylase)
- ANGPT1 (angiopoietin 1)
- MYC (MYC proto-oncogene, bHLH transcription factor)
- PIP (prolactin induced protein)
- HTRA1 (HtrA serine peptidase 1)
- DCK (deoxycytidine kinase)
- MSC (musculin)
- NT5M (5',3'-nucleotidase, mitochondrial)
- ADORA2B (adenosine A2b receptor)
- F3 (coagulation factor III, tissue factor)
